GO term: dendritic tree
Species: Sus scrofa
Database: Gene Ontology annotations
Description: The entire complement of dendrites for a neuron, consisting of each primary dendrite and all its branches.
Identifier: GO:0097447
Parent terms: is a neuron projection; part of somatodendritic compartment
Child terms with annotated genes: dendrite (343)
Aspect: cellular component
Further genes annotated only to more specific terms: 342
Evidence codes: IEA electronic annotation

Genes annotated directly (1):
- ELOVL5 (ELOVL fatty acid elongase 5): located in, IEA
